Gene set: SIG-M5
Species: Homo sapiens
Database: Harmonizome dataset Klijn et al., Nat. Biotechnol., 2015 Cell Line Gene Expression Profiles
Description: disease: leukemia, acute monocytic (Cell Line Ontology, CLO_0009016)
Set type: cell line
Association: gene-cell line associations by differential expression of gene across cell lines
Measurement: gene expression by RNA-seq

High expression (1641):
PPP1R27, SERPINB8, C3orf62, RSKR, LOC202181, TTLL3, TRIM13, STIMATE, MT-TD, HEMK1, ZNF516, TOP1MT, TMEM167A, KCNRG, TTN-AS1, ITIH4, MIR4271, TMCO6, CLK4, NCOA4, LOC401320, TRIM66, N4BP2L2-IT2, C8orf44, NAV3,
TARBP1, CNTRL, TMCC1-DT, RC3H1, ZNF354B, MRPS25, TEPSIN, FRY, LYST, CCDC66, RAD9B, POLR1HASP, HNRNPU, RPL32P3, SIRPB2, LINC01347, REV1, NR2C2, QARS, EEF1B2, ANP32A-IT1, TRIM35, N4BP2L2, MDM4, LHX4-AS1,
CIMAP1B, TMEM121B, ARPC4-TTLL3, ANKRD36, TRPM2, APBB3, LIPT1, ZNF638-IT1, ZNF638, CD101, UCN, DMXL2, STIMATE-MUSTN1, PLEKHM3, PROCA1, GRIPAP1, MTM1, LINC00921, ORMDL1, LOC391322, ARL8B, DENND2D, BCS1L, RASSF2, FHIP1B, PER2,
MEF2D, LINC01061, PLPPR3, PTCD3, MT-TS1, MT-TF, PIKFYVE, PPARGC1B, METTL21A, POLQ, APAF1, PNP, LINC01126, SEMA3F-AS1, CPT1B, COX20, XPC, ZNF589, ZFP36L2, RBM5, CFD, MUSTN1, INTS6L, ZNF169, TRIM22,
CHKB-CPT1B, NAIP, GGCX, NAA80, USP4, AHRR, QTGAL, RNH1, BTAF1, LOC155060, LOC441124, SNORD10, CDC42EP3, MAFG, PCYOX1L, ARHGAP4, METAP1D, CCNT2, KANSL1L, ADAT2, NICN1, METTL8, MAT2A, PTDSS1, EFCAB13,
SAPCD1, GPR75, ADISSP, RELL2, THBS4, DDX55, ZNF789, NLRC4, TSNARE1, AGO4, AHSA2P, LINC00342, ERICH1, TMOD4, ZNF512, MIS18BP1, LOC286367, AMY2B, ADAM1A, CEBPD, SLC25A41, PAXBP1-AS1, ZNF438, SIMC1, NCR3LG1,
SNORA13, LY6G5B, STK10, LRRC69, GP1BA, GRK2, CLTCL1, NKTR, LINC00910, RTCA-AS1, SIRT7, LINC00174, RNPC3, PTK2B, EP400P1, CATSPER2, ELMOD3, MIR3916, RABL2A, COPS7B, ATG16L2, MT-TV, NRIP2, LOC100505716, TAF1,
SH3KBP1, LOC100132356, VPS36, PUS1, ZNF124, COQ8A, LHX4, GHRLOS, PCBP1, RBM5-AS1, CD302, RREB1, WDR12, LOC643770, PSD4, SAXO6, EBLN2, SFSWAP, STAG3L2, CCDC174, VWCE, LINC00926, MSH5-SAPCD1, NME9, LRRC37A4P,
MICAL1, TBC1D5, SNORA5B, SUPT7L, NUFIP2, MT-TA, TYMP, TCTA, WDFY2, ABCB10, POLG2, SNRK, TET3, ZMYM6, EMILIN2, TMEM198B, ITGB2, TBC1D8, TMEM170B, NPIPB5, THUMPD3-AS1, RUNX1, SLC9A8, MRPL44, PAN3-AS1,
PSMD6-AS2, LOC100507316, LOC100506486, MSH5, ZBTB37, IRF2BP2, KLRA1P, PGBD4, HGSNAT, ASXL2, IL17RA, LOC100506538, SLC22A4, IRS2, LTB4R, KCND1, LYG2, LGALS9, ARHGDIB, FUT4, RNF123, TTN, MBNL1, RAD52, ING5,
MAPK14, CCDC18, LRP5L, LOC283922, IWS1, IFT172, PMS1, SUZ12P1, NPIPB3, CTDSP1, NOP53, FBXO41, PHF7, GLI4, IKBKB, CHKB, SDHAP2, MYO15B, GIGYF2, NISCH, KDM2B, CRYGS, LINC00852, GANC, MT-TL1,
ERCC5, TEP1, AGAP5, NAGA, ZFC3H1, DCAF17, LRP3, ENGASE, MASP2, TSSK4, ITGB1BP2, LOC643072, ERLIN1, OTULINL, CATSPERQ, RECQL5, KMT2D, DIS3L2, DCAF4L1, HCLS1, SLC75A1, CATIP, NOXRED1, STAG3L3, RFT1,
NHLRC3, USP19, FCHSD1, SNORA71B, ANKMY1, SRGAP2, MFSD1, CARF, HELB, LINC00999, PACC1, RGS19, LOC100506473, WDR5B, ANKAR, ZNF182, DNAAF9, MYSM1, PIP4P1, SNORA48, ZNF18, DDX51, BAZ1A, YJEFN3, ANAPC1,
TROAP, LY75-CD302, GFI1, FASTKD1, TIA1, LOC150776, MIR4315-2, UBE2G2, RPL29, ACRBP, TRAPPC10, MIR1254-1, MYO1F, TET2, ZBTB40, PARP8, LDAH, CCDC39, LINC00471, LOC90784, SNORA62, PXK, MARS2, MTMR14, SLC23A3,
MT-TT, HYAL3, PIGB, NPFF, MT-TY, PLD6, PLEKHM1P1, BIRC6, RNF44, MBTD1, JRK, BIVM-ERCC5, LTB4R2, TADA2A, LOC100506124, PLAC8, LINC01000, CCDC71, ACAD10, MT-TC, PAK2, MIR939, FAM78A, TONSL, TNFSF13B,
PJVK, RILPL2, ZXDC, CTAGE7P, INCA1, MTERF4, SNORD59A, LILRB3, TMPPE, NSMAF, HDAC10, LRRC39, SRSF6, TPP2, OSGEP, ANKRD36C, DOCK10, RNASEL, GABPB2, POLI, SCO2, ZNF84, TSPOAP1-AS1, AUP1, KIAA0930,
TAF1L, LOC100506276, ARGLU1, GNRH1, SREK1, RAB3GAP2, ZNF852, MATK, SEC31B, MIR17HG, RPL14, NACA, PAXBP1, ANKRD13D, TRMT13, SETDB2, MTR, DDB2, LEAP2, LIG4, RPL31, LOC100289230, TTC31, ATAD2B, CLK2,
LCP1, SNX32, LENG9, OPRL1, SNORA51, ARR3, GIT2, SLC2A9, KCTD18, OSCAR, LOC100506114, KLHDC1, NIPSNAP3B, LOC100132287, ZNF337, PABPC1, TSACC, IL10RB-DT, PLAGL2, PTPN6, RCOR3, CA5BP1, NPIPB4, GCNT7, MAN2B1,
DNAAF10, MIR186, TNFRSF10B, CSF1R, IL10RB, ACTR2, MIRLET7D, ZNF70, UNC50, MIR1279, IL6R, LARS1, C1orf162, ATP6AP1L, PIWIL4, MAMDC4, PATL2, TMPRSS9, TENT5A, SNORD59B, MAK16, SNORD19, D2HGDH, CSGALNACT2, MT-TK,
ABCA15P, PCNX1, EXOC3, MED13L, OCLM, FBXO4, RPL26, MRPL45P2, MIR641, STXBP2, WRN, ZC3H8, SNORD94, EIF3E, SLC11A1, INTS6-AS1, KHDC4, AGER, RBM45, LOC100506844, MYH3, PARGP1, PPIP5K2, ZNF79, ATP5MC2,
MT-TM, GTF3C3, ZNF7, ARPC2, CCER2, TSEN2, VPS13C, FAM229A, STK11IP, ADM5, FAM86B3P, LOC100130157, SNORD45B, SNHG29, GGA3, SETD4, WASHC1, LOC100506639, FBRSL1, NPIPB11, KCNAB2, GHRL, LINC01311, NPIPA1, MYB,
IMPDH2, MGC15705, RPL3, CLCN7, CLDN20, ZNG1B, MT-TN, TOP1P1, ZNF692, PCF11, CPSF6, SLC4A9, ALOX12, INE1, ITGAL, LOC100131564, TTC14, DKFZP586I1420, PRORSD1P, NUDT18, MIR4517, NDUFA10, SNHG5, TCERG1, CPSF1,
TENT2, ABHD14B, SNORD110, SESN1, RNASEH2B, OGT, ARMH1, ZCWPW1, TSSK3, RASSF4, MIR4722, VCPKMT, DNAJB7, TDRD7, AGTPBP1, ZNF605, CCNL1, THADA, ANKZF1, BRPF1, ZKSCAN4, SETDB1, ST3GAL3, NSUN5P1, GCNA,
UTP6, CLK1, TFCP2, PSTPIP1, ZNF767P, FCER1G, TASOR, CCDC7, STAT6, CSPP1, SMG1P7, MARCHF7, MIR3682, TRAPPC12, SNORA5C, ZNF561-AS1, GPCPD1, ZBTB48, GMIP, RARA, CARD8, BTF3, APH1B, EPM2AIP1, LOC100270804,
SDHAP1, ATP23, C21orf58, PHYKPL, MSL3, LOC100130548, PRP4K, ATXN7L1, LOC100506286, PABPC3, DCP2, ZNF596, MYCBP2, NMI, PLAC8L1, SNORD49A, RAB37, MTND2P28, RPS10P7, FLJ42351, ARSG, TTC41P, PPIG, UCP3, MIR570,
PI4KAP2, TAS2R68P, ATF6B, RPL13A, CEP350, NOL8, PDE3B, ATAD5, CROCCP2, LOC100288069, SPIDR, MAP3K1, PAN2, ZNF197, DUSP28, RSRP1, PABPC1L, SNORD87, CFLAR, DNM1P35, RNF24, RNF146, PCP2, UCHL5, CWC22,
LAT2, EIF3D, RPL23AP53, TAS2R14, METTL17, SNORD20, HIPK3, MSTO2P, ANKRA2, RPS6KA1, LMNB1, CNOT8, SNORA56, RBFA, SNHG6, SNORD51, CLHC1, MBD6, TMC2, SPATA1, PMS2P9, MAPKAPK3, PTPN7, CEP95, DNHD1,
SNORA9, TAPT1-AS1, SH3BGRL, ZNF619, SF3B1, DELE1, PRPF40A, LOC100129216, SNORD102, DCAF8, ARHGEF6, FTH1P3, EIF3H, ZNF445, PILRA, MOGS, MR1, PIGN, HSH2D, CAT, SNORA29, DTX2P1-UPK3BP1-PMS2P11, FAM43A, DLEU2, MYL5,
RHOA, SNORD4A, MIR573, NOP58, CCDC159, RASSF1, MSS51, NFE2, CORO1A, PDS5B, COA5, SEMA4A, CEP120, DNAH1, CDK5RAP3, ZNF81, CCDC154, VAMP8, NUDT13, RACK1, PIK3CB, YJU2B, CEP152, MIR590, TIGD1,
CEBPA, RBM19, DENND1B, SNORD14B, APOBR, AASDH, EZH1, SNORA75, MYBPC3, RGL4, LENG8, MCM6, FBXL20, ZNF700, PLCB2, MTRF1, DCP1B, PAN3, SNORA67, MCMDC2, TNFAIP8, ANKLE1, LINC01089, SLC25A19, ADPGK,
EXOC8, ZNF846, SNORD1C, HSPBAP1, EIF2D, BAX, ZNF696, ZNF37BP, TUBGCP3, TPT1, GRK6, ANKRD44, ZNF333, SAMHD1, NEMP1, ELF1, RPL10A, MIR548D1, ZFR, ADSS2, WDFY1, MIR548AA1, PNISR, ZNF561, B3GNT7,
CREB1, PKD2L2, RAD51D, CBL, LBR, ZNF671, EDEM3, AK2, CAMTA2, DENND1A, C2orf68, NVL, KDM5A, GUSBP11, BDP1, TRIM52, PRPF38B, TRAPPC8, PMS2P3, ASB14, SNORD35B, USP15, EEF1A1, SNHG20, DNAJC27,
LAMTOR2, ZAN, CLEC4A, CCDC14, GK, WSB1, LOC100507071, TMEM86B, ARID3A, EIF3L, CNPPD1, SLC13A4, CPAP, M6PR, TAS2R20, LINC02878, NFATC2IP, KIF28P, EPC2, SEPSECS, RPL30, RPL32, KIAA1143, MARCHF1, C2orf92,
SNORA41, LOC100147773, MOB1A, LOC100505620, INPP4A, TRAF3IP3, LYL1, IKBKE-AS1, SMG1P3, SNORD57, ANKHD1-EIF4EBP3, SNORA6, TRAPPC11, LOC100506458, NLRC5, ZNF587B, SNORD58C, VAMP1, CDK3, SLC15A2, C19orf38, ZNF546, BMS1P4, HERC2P9, LOC100129104,
SPRYD4, ADPGK-AS1, PYCARD, RNFT1, RELCH, RESF1, MIR4258, GCSHP3, MIR5047, MIR3064, RPL13, MPHOSPH10, SUGP2, TSNAX-DISC1, PRR13, ADCK5, STAC3, SNORD68, PCBP1-AS1, DENND3, GTF2H3, CAPN10, RASGRP4, YBX3P1, HADHA,
GRB2, MIR4712, LIMD2, ZC3H10, MMP19, KCNAB3, FMO4, INKA1, CYP20A1, TMBIM4, TRMT2A, CHURC1, TAOK3, SLC36A1, MAPKAPK2, ARHGEF3, FOXN3, ANAPC4, MIR647, MIR93, INO80D, SNORA66, ANGEL2, OXA1L, ELP3,
EIF4B, NCKAP1L, C3orf49, ZNF431, SRSF7, CXXC1, ZMAT3, MT-TP, SERINC4, ANKHD1, NSUN5P2, ARHGAP45, MITD1, LINC01547, SMCHD1, NIFK-AS1, ERP29, ABHD13, GLA, CCNT1, ITPR1, ZNF276, WAS, BST1, TRIAP1,
PRPF3, ZC3H11A, MSTO1, RBM39, TAFAZZIN, AARSD1, SATB2, DDX12P, HDAC4, SBNO1, LRRC37A2, TBXAS1, LRPPRC, BBC3, L3MBTL1, CRIPAK, RPL36A, AKAP10, MIR1914, PHF12, PYCARD-AS1, TMSB4X, MIF4GD, DAP3, ANKRD10-IT1,
DDX18, RPL22, ACTR8, RPL37A, ZNF230, NXF1, FLJ38717, SLC38A9, SNORD36C, LOC642846, DOCK11, TMEM80, KNTC1, MAN2C1, PYCR2, TMEM91, FANCD2, FTCDNL1, LOC100505951, SLC8B1, RPL23A, CDT1, SNORD19B, LOC100506596, SACM1L,
SNORD96A, HPS1, WDR43, CPNE7, QRICH1, LINC01176, UGGT1, INO80B, SAP25, ARHGAP27P1, DGKE, ALG10B, MCU, LETMD1, AZI2, PTGER4, BCL2L11, TYW5, SETD1B, CATSPERE, ARL6IP6, HYCC2, TMPO-AS1, LINC00652, NPIPA2,
ZNF460, MIIP, FRAT1, CFAP126, CFAP44, FOXN2, ZRANB2, NEIL1, SNORD56, CTDP1, FNBP4, LOC100287042, MIR3936HG, TMX3, NOTCH1, POLR1A, WDSUB1, STRADA, MIR4426, IMPACT, VMA22, TCHP, MDM2, TEX22, ALAS1,
ALG1L2, IKBKE, ANKRD31, CYP2D7, SNX31, AGAP6, ZNF236, HEATR5B, ZCCHC3, MIR3176, KIAA1328, FANCD2OS, CHD1L, RBM6, PROZ, GRAMD4, HNRNPH1, CCDC125, SNORD48, TRNT1, LOC100653061, PRR22, LOC100133315, SOWAHD, LONRF3,
AMT, SRGAP2B, MIR616, WASH2P, GIGYF1, RPS27A, PTCD2, SMA4, LYN, HAGHL, RCBTB2, MSRA, SCARNA16, TUBGCP6, DRC8, RPL35A, TUBB1, HEATR1, TRERF1, CD14, CLYBL, MANBA, RNF166, MIR4691, DEPDC4,
YTHDC2, GPT, LOC100289511, ATG7, MKRN2, GHDC, CHAMP1, MORC3, DGKD, ZFTRAF1, RAB24, AGA, RPS23, LOC90834, SLC7A5P2, SLC25A25-AS1, DCP1A, BABAM2, IRAK4, GEN1, MFNG, ZNF780B, TRIM65, PLA2G4B, INTS9,
TMEM143, HEXA-AS1, PSMA3-AS1, ASH1L-AS1, ARID4A, NEURL4, FRAT2, SNORA27, MRI1, UBXN8, PRRC2C, HAUS4, TFB2M, PPHLN1, LOC100287329, RNR2, LOC284837, ATIC, LOC100288123, EAF2, GAS5-AS1, SNORD47, BMP8B, BAHCC1, TMEM183A,
PCMTD1, EPCIP-AS1, ANKRD23, SNORD69, LINC00539, DHRS12, PHF20L1, KIF21B, MYO1G, EPB41L4A-AS1, C1orf220, HMBOX1, UBXN11, INSR, MTO1, SRSF5, DALRD3, LOC100506713, SCAF11, IFFO1, STK26, THEMIS2, THTPA, MGAT4A, LOC644961,
NPL, PGBD2, FBXL6, BOD1L1, ZNF830, SCIMP, SNORA52, ZDHHC17, LOC100128908, TVP23C, RBM12B-AS1, LINC00324, FSAF1, APEX1, ARHGAP9, RPL15, BCL2, ZNF573, ZRANB3, ZNF548, PAPOLG, WDR97, HSD17B11, EOLA2-DT, NARF-IT1,
MRTFA, SPAG7, SLTM, MYH7B, VPS28, LOC644794, MDN1, CPSF3, RFXAP, THSD1P1, SNORA71A, RPL19P12, PTPRE, MIR4707, RPIA, ZGRF1, WDR88, PTPN18, SON, TSNAX, TTI2, DIAPH2, ADAMTS13, LOC100505771, ABHD15,
ZNG1F, RPL23P8, NSA2, CYBC1, EP400, TSN, KLRG1, WDR27, DEPDC5, MIR635, ANKRD36B, SEMA3G, DENND4A, MIR564, PWWP2A, DDX17, MIR7-1, ZNF691, TGOLN2, ZNF121, ZNF2, LOC100129917, HELZ, HLA-DOB, ZCCHC9,
LOC729737, ZNF586, RP2, CITED2, ZKSCAN8P1, LOC401127, FARSA, SLC43A1, ANKS1B, CATSPER3, ZNF266, RPL5, RBM26, WDR11, SLC25A40, SMG1P5, DGKZ, CNST, MIR3620, LOC389906, GAS5, CCNB1IP1, MZT2A, CCDC78, SCARNA12,
ZBTB33, RHBDL1, MSN, LDHAL6A, ETV6, RASA4CP, SNORD76, ATG3, BRD9, AP5B1, AKAP8, FBXO43, ASAP1, RECQL4, HDHD5, RPL19, KIFC2, GABPB1-IT1, VMAC, LOC100507501, NADSYN1, PCED1A, EIF3F, PYGL, MIR1226,
ASB16, PUS10, GUSBP2, DYNLT2, SLC51A, ZNF621, ZBTB14, NIT2, MIR106B, PLEKHA8P1, DARS1, SCARNA15, LOC100134822, LOC153684, NT5M, ALG3, UVSSA, CYP3A7, STAR, INTS10, PDCD4-AS1, METTL9, BABAM2-AS1, CD4, NLGN3,
TMED8, FOXH1, SNORD81, CHFR, KLHL12, STING1, POLR1B, POGLUT1, IBA57, NPRL2, LOC100507419, DISC1, EDEM1, RBBP6, BAZ2B, SCYL3, LEKR1, STARD7, RBM25, C2CD5, CFLAR-AS1, RPL27A, CCDC93, PIGZ, PABPN1,
RDH5, MIR3934, UBAC2-AS1, LOC646214, DBIL5P, PDCD6IP, TRMT44, BRWD1, LOC100508782, LOC100130950, ATG4B, TRABD, NIFK, TMPO, OGFOD2, ZNF500, CCDC62, ASB16-AS1, OSGEPL1, BRCA2, PHC1, PFKL, C6orf163, HLA-L, RPS6KL1,
NPPA, ZBTB34, FAHD2B, HCST, GRN, SNORD12, BRI3BP, UBE2W, ATP5PO, RPLP2, SPG11, LOC100287497, LOC644656, ZRANB2-AS1, UTP23, DCAF1, TAS2R19, PHB2, MIP, RIF1, FLACC1, CPSF7, AGPAT5, PCBD2, RPS29,
POMK, SEC24B-AS1, GON4L, RPL27, RPL11, LOC100506548, RPSA, PEX11B, MT-TW, ALDH1L2, ING4, CUL4A, LOC285074, SNORA24, GMFG, PCGF1, LOC645405, GPX1, BORA, ZNF226, ZNF224, KCNIP4, STX16, SNORA70, SCAF4,
ACTR3, CTSW, LOC100507250, SNORD38A, PRKX, KCTD12, SNORD73A, LINC00957, DUSP7, ETNK1, NEMP2, DGKA, RBM33, ARID4B, COXFA4L2, SPRN, UBALD1, HP1BP3, ARPC3, ZNF23, SF1, CCDC88B, AP4B1-AS1, HELQ, AP4B1,
PUM2, ZNF26, AURKAP1, STX16-NPEPL1, CLASP2, C1D, FNDC8, SNORD45A, MFAP4, LINC01023, ZFP62, LUC7L3, TCIRG1, CEBPZOS, NDST2, TNFRSF1B, PIK3CD, MIR761, PI4KAP1, SNORD36B, GAB3, SNHG28, ZNF529, NPIPA3, APPL1,
RMP64, ARRB2, UHRF2, CDK12, B3GALNT2, ZNF513, SLC4A5, VCPIP1, LOC283693, SNORD89, BCOR, ZNF550, NNAT, METTL25, ZNF286B, SNTB1, TMEM44-AS1, ANAPC5, MAP3K21, RPL34, DYRK4, CYP2D6, ARSB, RRM2, THUMPD2,
POGZ, SUPT4H1, PCM1, LRRC14, CIRSR, YPEL2, PPP1R12A, SNORD104, SNORD1A, KANSL1, RBFOX3, INTS2, SLC4A1, WDR75, LYRM7, HDHD2, RNY5, ARHGEF2, RPL4, HPD, TPCN2, CHD1, PLAG1, CAPN3, RUMY1,
PREX1, TIGAR, MED28, SNORD78, MOSPD2, SNHG4, BCL2L2-PABPN1, SH2D3C, DARS2, NUCB2, KAT2A, ABHD10, ZNF839, RPL23, TANK, PARL, SLC25A12, ZNF195, CAD, TRMT10B, SERHL2, EIF3CL, CREBZF, ERVK13-1, SPHAR,
SMCR8, BTG1, STKLD1, CCT6A2P, ZNF75A, TMEM106A, FAM107B, LAPTM5, ZDHHC3, LCT, B3GNT2, EEF1AKMT1, POC1A, SMG1P1, ZNF419, MTRNR2L2, FAM184B, ITFG2, NPPA-AS1, PRG4, FLRT1, GATD3, XPO4, ACSS1, MPV17,
NACA2, TRIM14, MID1IP1, RANBP2, RPS8, RNF138P1, CAPG, GUSBP15, KATNAL2, UPB1, RHOG, CD37, ARNT, ERMARD, DHODH, TSGA10, CRBN, GAPDHS, DNAJC9-AS1, ATXN3, RPL38, LOC100379224, ZNF181, ZDHHC11, FANCA,
PIGC, SNORD84, UBAC2, HNRNPDL, ARFGAP2, HNRNPA3, CLASRP, RAP1B, ARMCX5, MED12, COLQ, TM7SF3, MRPS5, ADGRA2, SYTL1, COG2, CS, ONECUT2, SNORA5A, CCPG1, ARHGAP30, VCAN, ATXN7, JMJD7-PLA2G4B, LOC100506257,
CYRIB, TOPBP1, CAMKK2, DNAAF4-CCPG1, MOB3A, LZTFL1, CLDN15, CERS5, NUDT7, TSLIG2, WDPCP, TMEM42, KLF7, CARD8-AS1, RPS9, SCARNA9, HIGD1B, ZNF17, TSSK6, CFAP418, LOC100291105, CCAR1, TOMM20, DNLZ, SNORD83A,
MYO15A, USPL1, PGAM2, SNORA20, MIR1204, WASHC4, ZNF783, SLC12A9, CORO7, UQCRB, RBL2, SPATA25, LOC100130172, VILL, PPP4R3B
